Gene list: abnormal temporal lobe morphology
Species: Mus musculus (genes given as human orthologs)
Database: Harmonizome dataset MPO Gene-Phenotype Associations
Description: any structural anomaly of the lower lateral part of the cerebral hemisphere (Mammalian Phenotype Ontology, MP_0000801)
Link: http://www.informatics.jax.org/searches/Phat.cgi?id=MP:0000801
Set type: phenotype
Association: gene-phenotype associations from phenotyping studies of knockout mice
Measurement: association by various assays depending on phenotype

Genes (233):
CLSTN3, SMARCAL1, AGTR2, ATAT1, CHL1, KIF14, LRRTM1, FYN, GIT2, STAM, MAPT, SYNGAP1, CHD7, ZBTB20, KIF2A, SLC12A6, CKB, BASP1, SOCS7, KALRN, TRIO, COL4A1, DLG4, MKKS, HTT,
CIT, BAD, ARX, ISLR2, SLC30A3, KLK8, DISC1, LHX5, CPAP, MYCBP2, GLI3, ABCB1, CHN2, TUBA1A, LRRTM4, SS18L1, FZD9, PPP1R9B, LHX2, AK8, AGTPBP1, ZBTB18, PLCB1, AP3M2, LMNB2,
NPC1, GAL, MBOAT7, MAPK8IP3, ATP2B2, MECP2, PPP3CA, GM2A, ARL6, VAC14, OLIG3, BDNF, NFIB, PAFAH1B1, NRP2, ZIC3, APC2, POU3F3, PPARGC1A, CD81, ATP1A3, NPAS3, BBS1, APOE, ZDHHC17,
EFNA3, ARL4D, LGI1, CPEB3, KIF1B, HDAC2, ATP7A, CST3, ARHGAP33, FUS, CLCN7, PLXNA2, CLCN3, PRKAB1, FSHR, SEMA3F, SP4, LYST, LMX1A, L1CAM, LRP8, DGKB, FABP7, FOXC1, NR4A3,
ITSN1, ABI2, TPH2, SPTBN4, POMK, TMEM67, UBE3B, LIMK1, CTNNB1, NOS3, LRRK2, NR2E1, EFHC1, VANGL2, RELN, TRIB2, STAMBP, CSPG4, PSEN1, PTPN6, KLF7, CACNG2, KCNQ3, DGCR8, CTNNA2,
EPM2A, AKT3, JAM3, CPLX2, CLN3, RPS7, NEUROG2, TLR3, ARSG, FKRP, EHMT1, CHRM1, SLC1A2, SNAP25, NFIA, FMR1, GRIA2, CDK5RAP2, CAV1, CTNND1, POU1F1, PSAP, PURA, STON2, MANBA,
LHX6, ZNF423, ZIC5, RERE, SYN1, SLC2A8, BID, MAP1B, MDK, GABBR2, PEX7, LDLR, CDK5R1, NDEL1, BBS2, CADM1, COMMD3-BMI1, DYRK1A, THRA, DPYSL4, PLXNA4, ID4, GABRA5, SHANK1, CDKN1B,
BCAN, DCX, BRD7, ARPC3, EMX2, NRP1, POMGNT1, TP73, NFIX, CACNG8, LEF1, C1QA, MBD1, DFFA, HSF2, DUSP3, DMRTA2, GDI1, CR1L, MAP2, TNR, HPCA, NCAM1, SEMA6A, CERS2,
PLXNA3, EIF4EBP2, KCNA1, CRMP1, CDK5, FOXG1, INPP4A, MT3, MAN2B1, BCL2L11, SOX11, RGS2, SOD2, OTX1, SEMA6B, MAN2C1, AGT, USP14, KCNJ6, PPT1, HSD11B1, ST8SIA2, CERS6, CXCR4, CSF1,
PRKN, DAB1, YWHAE, BBS4, PRNP, NEUROD1, EPG5, SUZ12
